GO term: negative regulation of CD4-positive, alpha-beta T cell proliferation
Species: Rattus norvegicus
Database: Gene Ontology annotations
Description: Any process that stops, prevents or reduces the frequency, rate or extent of CD4-positive, alpha-beta T cell proliferation.
Identifier: GO:2000562
Parent terms: is a negative regulation of alpha-beta T cell proliferation; is a negative regulation of CD4-positive, alpha-beta T cell activation; is a regulation of CD4-positive, alpha-beta T cell proliferation
Regulates: negatively regulates CD4-positive, alpha-beta T cell proliferation
Aspect: biological process
Evidence codes: IBA biological aspect of ancestor; IEA electronic annotation; ISO sequence orthology

Genes annotated directly (5):
- Lgals5 (galectin 5): involved in, IBA; ISO
- Lgals9 (galectin 9): involved in, IBA
- Tarm1 (T cell-interacting, activating receptor on myeloid cells 1): involved in, IBA; ISO
- Twsg1 (twisted gastrulation BMP signaling modulator 1): involved in, IEA; ISO
- Vsir (V-set immunoregulatory receptor): acts upstream of or within, ISO | involved in, ISO

Genes annotated directly: involved in, ISO (4):
Arg2 Cd274 Cd44 Xcl1
